Organism: Homo sapiens
Source: Harmonizome dataset HPO Gene-Disease Associations
Set type: phenotype
Association: gene-phenotype associations by mapping disease genes to disease phenotypes
Measurement: association by data aggregation

Genes (23):
- RUNX1 (RUNX family transcription factor 1)
- GPC4 (glypican 4)
- MLH1 (mutL homolog 1)
- MSH6 (mutS homolog 6)
- ASCL1 (achaete-scute family bHLH transcription factor 1)
- BRAF (B-Raf proto-oncogene, serine/threonine kinase)
- KCNAB2 (potassium voltage-gated channel subfamily A regulatory beta subunit 2)
- PTPN11 (protein tyrosine phosphatase non-receptor type 11)
- GDNF (glial cell derived neurotrophic factor)
- EDN3 (endothelin 3)
- BDNF (brain derived neurotrophic factor)
- NME1 (NME/NM23 nucleoside diphosphate kinase 1)
- SKI (SKI proto-oncogene)
- RET (ret proto-oncogene)
- RAF1 (Raf-1 proto-oncogene, serine/threonine kinase)
- SDHB (succinate dehydrogenase complex iron sulfur subunit B)
- PRDM16 (PR/SET domain 16)
- PALB2 (partner and localizer of BRCA2)
- GABRD (gamma-aminobutyric acid type A receptor subunit delta)
- PMS2 (PMS1 homolog 2, mismatch repair system component)
- MSH2 (mutS homolog 2)
- GPC3 (glypican 3)
- PHOX2B (paired like homeobox 2B)

Gene set: neuroblastoma
A neuroblastic tumor characterized by the presence of neuroblastic cells, the absence of ganglion cells, and the absence of a prominent Schwannian stroma formation.. A common neoplasm of early childhood arising from neural crest cells in the sympathetic nervous system, and characterized by diverse clinical behavior, ranging from spontaneous remission to rapid metastatic progression and death. This tumor is the most common intraabdominal malignancy of childhood, but it may also arise from thorax, neck, or rarely occur in the central nervous system. Histologic features include uniform round cells with hyperchromatic nuclei arranged in nests and separated by fibrovascular septa. Neuroblastomas may be associated with the opsoclonus-myoclonus syndrome. (From DeVita et al., Cancer: Principles and Practice of Oncology, 5th ed, pp2099-2101; Curr Opin Oncol 1998 Jan;10(1):43-51)|A common neoplasm of early childhood arising from neural crest cells in the sympathetic nervous system, and characterized by diverse clinical behavior, ranging from spontaneous remission to rapid metastatic progression and death. This tumor is the most common intraabdominal malignancy of childhood, but it may also arise from thorax, neck, or rarely occur in the central nervous system. Histologic features include uniform round cells with hyperchromatic nuclei arranged in nests and separated by fibrovascular septa. Neuroblastomas may be associated with the opsoclonus-myoclonus syndrome (MeSH). (Experimental Factor Ontology, EFO_0000621)
Link: http://compbio.charite.de/hpoweb/showterm?id=HP:0003006
